Gene list: H3K9ac_Stomach Smooth Muscle (part 1 of 2)
Species: Homo sapiens
Database: Harmonizome dataset Roadmap Epigenomics Histone Modification Site Profiles
Set type: histone modification site profile
Association: gene-histone modification site profile associations by modification of histone near gene in cell or tissue
Measurement: histone DNA-binding by ChIP-seq

Genes (3776):
AACS, AAGAB, AAR2, AARS1, AASDH, AASS, ABAT, ABCA15P, ABCA6, ABCA8, ABCB7, ABCC4, ABHD12, ABHD17B, ABHD5, ABI3BP, ABL1, ABL2, ABLIM1, ABLIM2, ABR, ABRACL, ABRAXAS1, ABTB1, ACAA2,
ACAD10, ACAP2, ACBD5, ACCS, ACO1, ACO2, ACOT4, ACP1, ACSL4, ACSM3, ACSS1, ACSS2, ACTR1A, ACTR2, ACTR6, ACVR1C, ADA, ADAM32, ADAMTS14, ADAMTS15, ADAMTS3, ADAMTS6, ADAMTS7, ADAMTSL1, ADAT1,
ADAT3, ADCK1, ADCY2, ADCY3, ADGRL1, ADH1B, ADIPOR2, ADIRF, ADM, ADPGK, AFAP1L1, AFDN, AFDN-DT, AFG1L, AFG2B, AGA, AGAP3, AGBL2, AGBL4, AGL, AGPAT5, AGT, AGTPBP1, AGTRAP, AHCYL2,
AHI1, AIFM1, AIG1, AK7, AK8, AK9, AKAP7, AKAP8, AKIRIN1, AKR1B1, ALDH1L1, ALDH5A1, ALDH9A1, ALDOA, ALG1, ALG10B, ALG8, ALKBH1, ALKBH4, ALKBH6, ALKBH8, ALMS1, ALPK1, ALYREF, AMDHD1,
AMER1, AMFR, AMN1, AMOT, AMZ2P1, ANAPC1, ANAPC11, ANAPC5, ANAPC7, ANG, ANGPTL5, ANK2, ANKH, ANKLE1, ANKMY2, ANKRD13C, ANKRD13C-DT, ANKRD17, ANKRD18B, ANKRD2, ANKRD27, ANKRD31, ANKRD36, ANKRD36B, ANKRD44,
ANKRD6, ANKRD63, ANKRD9, ANKS1B, ANKS3, ANXA1, ANXA11, ANXA7, AOC3, AOPEP, AOX1, AP1G1, AP1S2, AP1S3, AP2B1, AP4E1, APC, APEH, APEX2, APLP2, APOBEC3B, APOBEC3C, APOBEC3F, APOC1, APOOL,
APPL1, APRT, APTX, AQP11, AQP3, ARB2A, ARC, ARFGAP1, ARFGEF2, ARFRP1, ARHGAP18, ARHGAP19, ARHGAP19-SLIT1, ARHGAP26, ARHGAP31, ARHGAP33, ARHGAP44, ARHGEF10, ARHGEF10L, ARHGEF18, ARHGEF28, ARHGEF3, ARID3A, ARID5B, ARL1,
ARL4A, ARL4D, ARL5C, ARL6IP4, ARL6IP6, ARMCX1, ARMCX2, ARMCX5, ARMCX6, ARMH1, ARMH4, ARNT2, ARPC1B, ARRDC2, ARSA, ARSD, ARSI, ART5, ARVCF, ASAH2B, ASAP1, ASB13, ASB16, ASB6, ASB8,
ASCC1, ASCC2, ASH1L, ASNS, ASPHD2, ASPM, ASPSCR1, ASRGL1, ASXL1, ATAD1, ATAD3A, ATAD3B, ATE1, ATF7IP2, ATG13, ATG14, ATG16L1, ATG4A, ATG5, ATM, ATOH7, ATP2C1, ATP5F1A, ATP5F1E, ATP5IF1,
ATP5ME, ATP5MJ, ATP5MK, ATP6V0E1, ATP6V0E2, ATP6V1C1, ATP6V1E1, ATP6V1H, ATP7B, ATP8A1, ATP8B2, ATP8B3, ATP9B, ATPAF2, ATR, ATRNL1, ATRX, ATXN1, ATXN1L, AUP1, AURKB, AZIN1, B3GALNT1, B3GNT5, B3GNT9,
B4GALT5, B4GALT6, BACE1, BAD, BAG4, BANK1, BARD1, BATF2, BAX, BBS1, BBS12, BBS4, BBS7, BBS9, BCAM, BCAP29, BCAR3, BCAS3, BCAT1, BCKDHA, BCKDK, BCL10, BCL2, BCL7B, BCL9,
BCLAF1, BCO1, BCS1L, BDKRB2, BEX4, BHMT2, BICC1, BICD1, BICD2, BICRAL, BIK, BIN3, BIRC6, BLTP3A, BLVRB, BMP2K, BMS1P4, BNIP1, BNIP3L, BNIP5, BOC, BOD1L1, BOLA1, BORA, BPNT1,
BRAF, BRAP, BRAT1, BRCA1, BRCA2, BRCC3, BRD8, BRD9, BRF1, BRF2, BRIP1, BRME1, BRMS1L, BROX, BRSK1, BST1, BST2, BTBD2, BTBD6, BTBD7, BTBD8, BTBD9, BTN2A2, BTN3A2, BUD13,
BZW2, C11orf58, C11orf65, C15orf40, C16orf46, C16orf95, C17orf58, C18ORF21, C19orf25, C19orf44, C19orf73, C1GALT1C1, C1orf50, C1orf53, C1orf56, C1QTNF6, C1RL, C20orf96, C2orf15, C2orf42, C2orf76, C3orf18, C3orf38, C3orf52, C3orf62,
C4orf36, C4orf46, C5orf34, C5orf52, C5orf63, C8orf33, C8orf48, C9orf163, C9orf85, CA11, CA13, CA3, CA5B, CABIN1, CABYR, CACFD1, CACNA2D1, CACNA2D2, CACNB4, CACTIN, CACTIN-AS1, CADM1, CAGE1, CALB2, CALR3,
CAMK1D, CAMK2D, CAMTA1, CAP2, CAPN15, CAPZA2, CARD19, CARF, CARMIL1, CARMIL3, CASC15, CASQ2, CAST, CASTOR1, CASTOR3P, CATSPERE, CBFA2T2, CBLL1, CBR1, CBY1, CC2D1A, CCAR1, CCDC112, CCDC117, CCDC121,
CCDC124, CCDC13, CCDC134, CCDC144BP, CCDC149, CCDC159, CCDC163, CCDC170, CCDC171, CCDC174, CCDC178, CCDC180, CCDC181, CCDC184, CCDC28A, CCDC38, CCDC39, CCDC47, CCDC59, CCDC6, CCDC61, CCDC7, CCDC77, CCDC83, CCDC85B,
CCM2, CCNB1, CCNB2, CCNE2, CCNJ, CCNL2, CCNQ, CCSER1, CCT4, CCT6A, CCT7, CCT8, CD109, CD1D, CD320, CD40, CD46, CD59, CD99L2, CDADC1, CDC123, CDC14B, CDC20, CDC25C, CDC27,
CDC42BPA, CDC42BPB, CDC42SE2, CDC7, CDH5, CDIN1, CDK11A, CDK11B, CDK16, CDK19, CDK8, CDK9, CDKAL1, CDKL4, CDKL5, CDKN2A, CDKN2B, CDKN2B-AS1, CDO1, CDR2L, CDS1, CEBPB, CEBPZ, CECR7, CELF1,
CENATAC, CENPA, CENPF, CENPH, CENPK, CENPM, CENPN, CENPO, CENPQ, CENPU, CEP104, CEP126, CEP131, CEP135, CEP152, CEP162, CEP170B, CEP19, CEP350, CEP41, CEP55, CEP70, CEP72, CEP78, CEP83,
CEP97, CERCAM, CERK, CERS4, CES1, CES2, CETN4P, CFAP161, CFAP206, CFAP20DC, CFAP210, CFAP263, CFAP300, CFAP36, CFAP43, CFAP44, CFAP53, CFAP61, CFAP69, CFAP90, CFAP91, CFAP92, CFDP1, CFL1P1, CGGBP1,
CHAC2, CHAF1B, CHCHD2, CHCHD4, CHCHD5, CHCHD6, CHCHD7, CHCT1, CHD8, CHD9, CHDH, CHFR, CHIC1, CHKB, CHKB-CPT1B, CHL1, CHM, CHMP2B, CHMP4A, CHMP6, CHRD, CHRNA5, CHRNA7, CHST2, CHST3,
CHST6, CHTF18, CHURC1, CHURC1-FNTB, CIAO1, CIAO2A, CIAO2B, CIBAR1, CIBAR1-DT, CIDECP1, CILK1, CILP, CIMAP3, CIMIP2C, CIMIP6, CIRSR, CISD2, CISH, CIT, CITED1, CKAP2L, CKAP4, CKAP5, CKLF, CKLF-CMTM1,
CKMT2, CLASP1, CLASP2, CLCC1, CLCN7, CLDN1, CLDN23, CLEC16A, CLEC1A, CLGN, CLIP2, CLIP3, CLIP4, CLN6, CLNS1A, CLP1, CLPTM1, CLPTM1L, CLSPN, CLSTN3, CLVS2, CLYBL, CMAS, CMC1, CMC2,
CMC4, CMPK1, CMSS1, CMTR1, CMYA5, CNIH1, CNOT10, CNOT12, CNP, CNRIP1, CNTFR, CNTLN, CNTN1, COBL, COIL, COL13A1, COL14A1, COL18A1, COL25A1, COL27A1, COL4A5, COL4A6, COMMD1, COMMD2, COMMD4,
COMMD8, COPB1, COPG2, COPS3, COPS5, COPS7B, COPZ1, COQ10B, CORIN, CORO2A, COX10, COX16, COX17, COX18, COX7A2L, CPAP, CPE, CPEB3, CPNE3, CPPED1, CPQ, CPS1, CPSF3, CPSF7, CPT1C,
CR1L, CRACR2A, CRAT, CRBN, CREB1, CREB3L1, CRELD1, CRIM1, CRIP2, CROT, CRPPA, CRTAP, CRTC1, CRYBB2P1, CRYZ, CSK, CSNK1G1, CSNK1G2, CSNK1G3, CSRNP1, CSRNP3, CSTF2, CSTPP1, CTBP1, CTBP1-DT,
CTBS, CTC1, CTCF, CTH, CTNNA3, CTNNBL1, CTR9, CTSC, CTSH, CTSK, CTSO, CTSS, CTXN3, CUX1, CWC22, CWF19L1, CXCL1, CXCL2, CXCL3, CXCR4, CXorf38, CYB561, CYB561D1, CYB5D1, CYB5R3,
CYFIP1, CYP1A1, CYP1B1, CYP2J2, CYP39A1, CYP46A1, CYP7B1, CYRIB, CYSTM1, CYTH1, DAGLB, DALRD3, DAP, DBI, DCAF17, DCAF4, DCBLD1, DCBLD2, DCDC1, DCLK1, DCLK2, DCLRE1A, DCN, DCP2, DCTN4,
DCTN5, DCTPP1, DCUN1D4, DCXR, DDAH1, DDI2, DDIT4L, DDO, DDX11, DDX11L2, DDX17, DDX23, DDX27, DDX42, DDX51, DDX52, DDX55, DDX59, DDX6, DDX60, DEAF1, DEF8, DEGS1, DEMA1, DENND11,
DENND1B, DENND2C, DENND3, DENND5A, DENND6B, DEPDC1, DEPDC1B, DERA, DET1, DFFA, DFFB, DGCR6, DGCR6L, DGLUCY, DHCR24, DHDDS, DHDH, DHFR, DHODH, DHRS4L1, DHRS7B, DHTKD1, DHX30, DHX38, DHX40,
DHX8, DIAPH3, DIPK1B, DIRAS3, DISC1, DISP1, DKC1, DKKL1, DLEU2, DLGAP5, DLL4, DMAC2, DMAP1, DMGDH, DMTF1, DNAAF10, DNAAF11, DNAAF8, DNAAF9, DNAH1, DNAH14, DNAH6, DNAI7, DNAJA1, DNAJA3,
DNAJB6, DNAJC1, DNAJC10, DNAJC11, DNAJC12, DNAJC13, DNAJC24, DNAJC28, DNAJC3, DNAL1, DNAL4, DNM2, DNM3, DNMT1, DNMT3B, DNPH1, DOCK3, DOCK5, DOK2, DOK4, DOLPP1, DONSON, DORIP1, DPCD, DPF3,
DPH6, DPM1, DPM3, DPP3, DPP7, DPY19L1, DPY19L2, DPY19L2P2, DPY19L2P4, DPY19L3, DPY19L4, DPY30, DRAM1, DRC2, DRC3, DRC5, DRG1, DRG2, DSCC1, DTNBP1, DTWD1, DTWD2, DTX3L, DUS1L, DUS4L,
DUSP1, DUSP2, DYNC1LI1, DYNC2I2, DYNLRB1, DYNLRB2, DYNLT2B, DYNLT3, DYNLT5, DYRK1A, DZANK1, E2F5, E2F6, EBAG9, EBF1, EBP, ECHDC3, ECI1, ECM2, ECPAS, ECRG4, ECSIT, EDEM3, EDIL3, EEA1,
EEF1DP3, EEF1E1, EEF1E1-BLOC1S5, EEF2, EEF2KMT, EFCAB11, EFCAB13, EFCAB7, EFHC2, EFHD2, EFNA3, EFNA5, EGFEM1P, EGFL7, EGFLAM, EHD4, EIF1AX, EIF1AY, EIF2AK1, EIF2AK2, EIF2B3, EIF2D, EIF3G, EIF3K, EIF4A3,
EIF4E, EIF4ENIF1, ELAC2, ELMO2, ELMOD2, ELMOD3, ELN, ELOC, ELOF1, ELOVL4, EMC4, EMC6, EMC7, EML4, EML5, ENDOG, ENG, ENHO, ENOSF1, ENOX1, ENPP1, ENTREP2, EOLA1, EOLA2, EPB41,
EPB41L4A, EPB41L5, EPC1, EPCIP-AS1, EPHA3, EPHA4, EPHA5, EPHA7, EPHB6, EPHX2, EPHX4, EPRS1, EPS8L2, EPSTI1, ERAL1, ERAP2, ERBB4, ERCC2, ERCC3, ERCC5, ERCC6, ERCC8, ERGIC2, ERMAP, ERMP1,
ERN1, ERO1B, ERP44, ESAM, ESPL1, ESR1, ESRRA, ESYT2, ESYT3, ETAA1, ETFA, ETFDH, ETFRF1, ETNK2, ETNPPL, ETV3, ETV4, ETV5, ETV7, EVA1B, EVA1C, EVC2, EXD2, EXD3, EXO5,
EXOC3, EXOC3-AS1, EXOC7, EXOSC5, EYA3, F2R, F2RL2, F3, FAAH, FAAP100, FADS2, FAH, FAHD2A, FAHD2B, FAIM, FAIM2, FAM110A, FAM117B, FAM120A2P, FAM120AOS, FAM135A, FAM13B, FAM151B, FAM156A, FAM161A,
FAM161B, FAM171A1, FAM171A2, FAM171B, FAM181B, FAM184B, FAM185A, FAM204A, FAM20A, FAM216A, FAM217B, FAM218A, FAM219B, FAM220A, FAM221A, FAM222B, FAM227B, FAM234B, FAM241B, FAM3C, FAM47E-STBD1, FAM50B, FAM66B, FAM78B, FAM81A,
FAM86C1P, FAM86C2P, FAM86DP, FAM86EP, FAM86HP, FAM91A1, FANCA, FANCE, FANCF, FANCI, FANCL, FAS, FASTKD2, FASTKD4, FBLIM1, FBN2, FBXL6, FBXO11, FBXO17, FBXO21, FBXO36, FBXO38, FBXO40, FBXO44, FBXO46,
FBXO47, FBXO48, FBXO5, FBXO7, FBXW8, FCHSD1, FDXACB1, FDXR, FERRY3, FGD6, FGF12, FGF18, FGFR1OP2, FHIP1A, FHIT, FHL2, FIG4, FJX1, FKBP11, FKBP14, FKBP15, FKBP1A, FKBP1A-SDCBP2, FKBP3, FLJ21408,
FLJ30679, FLJ33534, FLJ36777, FLJ42351, FLVCR1, FLVCR1-DT, FMN1, FMN2, FMO4, FMO5, FMR1, FN3K, FNBP1L, FNDC4, FNDC8, FOSL1, FOXF2, FOXK2, FOXN2, FOXP2, FOXRED1, FRAS1, FREM2, FRG1, FRMD3,
FRMD8, FRMPD1, FRY, FSAF1, FSBP, FSD1L, FTCDNL1, FTH1, FTO, FTSJ1, FUNDC2, FUZ, FXYD5, FYN, G0S2, G6PC3, GAA, GAB2, GADL1, GAK, GAL3ST4, GALM, GALNS, GALNT16, GALNT4,
GAMT, GAREM1, GARIN5A, GAS2, GAS2L3, GAS6, GAS7, GATA6, GATC, GATD1, GBA1LP, GBP1P1, GBP3, GBP4, GCH1, GCSH, GDAP1, GDAP2, GEMIN8, GEN1, GET1, GFM1, GFPT1, GFRA1, GFUS,
GGT1, GGT7, GHDC, GHR, GID4, GIMAP2, GIMAP8, GIN1, GINS1, GINS3, GINS4, GIPC2, GIT2, GK, GLB1L2, GLCE, GLIS3, GLO1, GLRB, GLRX3, GLTPD2, GLUL, GMEB2, GMFB, GMIP,
GNA14, GNAI3, GNAL, GNB1, GNG3, GNL3, GNMT, GNPAT, GNPTAB, GNPTG, GNRHR2, GNS, GOLGA1, GOLGA8A, GOLGA8B, GOLGB1, GOLM2, GOLT1B, GOPC, GOSR1, GOSR2, GPAM, GPAT3, GPAT4, GPATCH3,
GPD1, GPKOW, GPN3, GPNMB, GPR137B, GPR150, GPR155, GPR157, GPR173, GPR176, GPR19, GPR27, GPR39, GPR52, GPRC5B, GPRC5C, GPX7, GPX8, GREM1, GREM2, GRIN2A, GRTP1, GRWD1, GSDMD, GSDME,
GSK3B, GSTM4, GSTTP2, GTF2A2, GTF2E1, GTF2E2, GTF2F1, GTF2H3, GTF2H5, GTF3C6, GTSE1, GTSE1-DT, GUSB, GUSBP1, GUSBP11, GUSBP4, GUSBP5, GXYLT1, GXYLT2, H1-10, H1-10-AS1, H2AC12, H2AC8, H2BC10, H2BC12,
H2BC18, H2BC5, H2BC8, H2BC9, H3C10, H3C11, H3C3, H3C7, H4C3, HAAO, HABP4, HAR1B, HARBI1, HAS2, HAUS6, HCG25, HCG4, HCN3, HCST, HDAC11, HDAC6, HDAC8, HDGFL2, HDX, HEATR1,
HEBP1, HECTD4, HELB, HELLS, HELQ, HEMK1, HERC3, HERC5, HERC6, HES4, HEXA, HEXA-AS1, HGF, HGSNAT, HHIP, HHIPL1, HIBADH, HIC1, HIF1A, HIGD2B, HILPDA, HIP1, HIRA, HIVEP3, HJURP,
HLA-H, HLA-L, HLCS, HLTF, HMBOX1, HMCN1, HMG20B, HMGB2, HMGN3, HNRNPA1L2, HNRNPH3, HOMER3, HOPX, HOXB7, HOXB8, HOXD1, HPF1, HPRT1, HPS1, HPS4, HPX, HROB, HS3ST1, HS6ST3, HSD11B1L,
HSD11B2, HSD17B7, HSD17B7P2, HSD3B7, HSF2, HSPA12A, HSPA6, HSPD1, HTR7P1, HTRA2, HUNK, HVCN1, HYKK, ICA1L, IDH1, IDH3B, IDS, IFI27, IFI27L2, IFI35, IFI44L, IFIH1, IFIT2, IFNAR1, IFNLR1,
IFT20, IFT22, IFT52, IFT81, IFT88, IGBP1, IGF2BP2, IGFBP3, IKBKB, IL10RB, IL11RA, IL17RB, IL20RA, IL36R, IL3RA, IL6, IL7, IMMT, IMPA1, IMPA2, IMPDH2, IMPG2, ING5, INGX, INIP,
INO80, INPP5B, INPP5E, INPP5J, INSR, INTS10, INTS13, INTS14, INTS2, INTS9, INTU, INVS, IP6K1, IPMK, IQCH, IQGAP2, IQUB, IRAK2, IRAK3, IRAK4, IRF1, IRF3, IRF5, IRF8, IRGQ,
ISCU, ISG20L2, ISLR, ISM1, ISY1, ISY1-RAB43, ITFG1, ITGA2, ITGA4, ITGA7, ITGB1BP1, ITGB3BP, ITGB4, ITGB8, ITPR3, JADE1, JAGN1, JAK1, JAM2, JHY, JMJD1C, JOSD2, JPH1, JPX, KANK1,
KATNA1, KBTBD11, KCMF1, KCNA4, KCNAB2, KCNB1, KCND1, KCND3, KCNE1, KCNE3, KCNE4, KCNH1, KCNJ10, KCNJ18, KCNJ4, KCNJ5-AS1, KCNK3, KCNK6, KCNMB2, KCNMB4, KCNN2, KCNQ5, KCNT2, KCTD14, KDELR3,
KDM1A, KDM3B, KDM4C, KDM5A, KDM5D, KDSR, KIAA0232, KIAA0513, KIAA1143, KIAA1328, KIAA1549, KIF13B, KIF15, KIF16B, KIF18A, KIF18B, KIF1B, KIF20A, KIF23, KIF26B, KIF27, KIF2C, KIF3B, KIF4A, KIFAP3,
KIRREL3, KIZ, KLF5, KLHDC4, KLHL2, KLHL29, KLHL32, KLHL41, KMT2C, KMT5A, KNL1, KNOP1, KPNA1, KPNA5, KRABD4, KRCC1, KRIT1, KRR1, KRT10-AS1, KY, L3MBTL1, LACTB, LAMA2, LAMTOR3, LARP1B,
LARP6, LARS1, LAS1L, LBX2, LCA5, LCLAT1, LCORL, LDB3, LDLRAD3, LEKR1, LENG9, LEPROTL1, LETMD1, LGALS8-AS1, LGALSL, LGI2, LGMN, LHFPL1, LHPP, LIAS, LIF, LIMA1, LIMK1, LIN7A, LINC00092,
LINC00265, LINC00467, LINC00473, LINC00482, LINC00574, LINC00652, LINC01465, LINC01816, LINC02875, LINC02880, LINC02908, LINC03033, LINGO1, LIPA, LIPT1, LLGL2, LLPH, LMAN1, LMBR1, LMCD1, LMF2, LMNTD1, LNP1, LNPEP, LNPK,
LNX2, LOC100128398, LOC100128531, LOC100129917, LOC100130950, LOC100131655, LOC100132352, LOC100132356, LOC100132891, LOC100133091, LOC100134368, LOC100134868, LOC100268168, LOC100270746, LOC100270804, LOC100287015, LOC100287944, LOC100288069, LOC100288846, LOC100288974, LOC100289473, LOC100289561, LOC100379224, LOC100499484, LOC100505622,
LOC100505666, LOC100505715, LOC100506314, LOC100506469, LOC100507250, LOC100507462, LOC100507501, LOC100507564, LOC100630923, LOC145845, LOC146513, LOC148413, LOC150776, LOC220729, LOC284798, LOC285074, LOC286059, LOC339529, LOC339803, LOC389332, LOC389705, LOC389765, LOC391322, LOC400548, LOC400927,
LOC440434, LOC441242, LOC554206, LOC554223, LOC642846, LOC643923, LOC644554, LOC645513, LOC646626, LOC646762, LOC648987, LOC652276, LOC728392, LOC728613, LOC728819, LOC729609, LOC730102, LONRF3, LOXL4, LPCAT3, LPGAT1, LPXN, LRAT, LRCH1, LRCH2,
LRCH3, LRFN3, LRGUK, LRIF1, LRIG3, LRP11, LRP2, LRP4, LRP6, LRPAP1, LRRC1, LRRC20, LRRC23, LRRC3, LRRC34, LRRC45, LRRC49, LRRC8C, LRRC8C-DT, LRRIQ1, LRRK1, LRRN1, LRRN4CL, LRWD1, LSM1,
LSM5, LSS, LUZP6, LY6S-AS1, LYAR, LYL1, LYN, LYRM1, LYRM2, LYSMD2, MACIR, MACROD1, MACROH2A2, MAF, MAGED1, MAGEH1, MAGOH, MALSU1, MAML3, MAN1A2, MAN2B2, MANEA, MAOB, MAP1B, MAP1S,
MAP3K10, MAP3K5, MAP3K6, MAP6, MAP6D1, MAPKAP1, MAPKAPK3, MAPKAPK5, MAPT, MARCHF6, MARCHF7, MARCHF8, MARK3, MARVELD1, MAST4, MATCAP1, MATN3, MAX, MB21D2, MBD3, MBIP, MBLAC2, MBOAT2, MCC, MCCC2,
MCEE, MCF2L2, MCM10, MCM3, MCM3AP-AS1, MCM4, MCM8, MCMBP, MCMDC2, MCPH1, MCRS1, MCTS2, MCU, MDH1B, MDH2, MDK, MDM2, ME1, ME2, MED12, MED12L, MED14, MED16, MED18, MED30,
MED6, MED7, MEF2A, MEF2D, MEIS2, MELK, MESP2, MET, METAP1D, METTL14, METTL15, METTL18, METTL22, METTL26, METTL27, METTL2A, MFAP1, MFAP3L, MFF, MFSD8, MGARP, MGAT1, MGAT2, MGC2889, MGC45800,
MGC72080, MGLL, MGMT, MIB2, MICALL2, MICOS13, MICU2, MID2, MINDY4, MIOS, MIR1244-2, MIR1244-3, MIR143, MIR148A, MIR152, MIR17, MIR18A, MIR1915, MIR195, MIR199A2, MIR199B, MIR19A, MIR19B1, MIR20A, MIR210,
MIR210HG, MIR2110, MIR2277, MIR2861, MIR29A, MIR301B, MIR3173, MIR3178, MIR3184, MIR3185, MIR3622A, MIR3622B, MIR3665, MIR3913-1, MIR3913-2, MIR3925, MIR3926-1, MIR3926-2, MIR3936HG, MIR3960, MIR423, MIR4257, MIR4289, MIR4426, MIR4434,
MIR4470, MIR4479, MIR4480, MIR4500HG, MIR4633, MIR4651, MIR4665, MIR4677, MIR4690, MIR4700, MIR4754, MIR4757, MIR4767, MIR4781, MIR4785, MIR4787, MIR4792, MIR555, MIR564, MIR575, MIR589, MIR614, MIR638, MIR641, MIR92A1,
MIR933, MIR942, MIRLET7I, MIS18A, MITD1, MKRN3, MLF1, MLLT3, MMACHC, MMRN2, MMS22L, MMUT, MN1, MNMIP1, MNS1, MOB3C, MOCS1, MON1B, MON2, MOSPD1, MOSPD2, MOXD1, MPHOSPH10, MPHOSPH6, MPHOSPH8,
MPI, MPP3, MPPE1, MPRIP, MPV17, MPV17L, MPZL3, MRC2, MREG, MRM2, MRPL10, MRPL12, MRPL15, MRPL3, MRPL30, MRPL34, MRPL36, MRPL38, MRPL39, MRPL4, MRPL44, MRPL45, MRPL45P2, MRPL47, MRPL50,
MRPL51, MRPL54, MRPL55, MRPS12, MRPS16, MRPS17, MRPS18C, MRPS25, MRPS31, MRPS35, MRPS7, MRS2, MSANTD4, MSH2, MSL3B, MST1R, MSX1, MT2A, MTA2, MTA3, MTAP, MTCP1, MTDH, MTF2, MTFR1
